Set: Tumour Budding
Species: Homo sapiens
Database: Harmonizome dataset DisGeNET Gene-Disease Associations
Link: https://www.disgenet.org/browser/0/1/0/C4049272
Set type: disease
Association: gene-disease associations curated from genetic association studies
Measurement: genetic association by data aggregation from genome-wide association and other genetic association studies

Genes (66):
- ACSS1 (acyl-CoA synthetase short chain family member 1)
- AKT1 (AKT serine/threonine kinase 1)
- ANXA6 (annexin A6)
- APAF1 (apoptotic peptidase activating factor 1)
- APC (APC regulator of Wnt signaling pathway)
- BRAF (B-Raf proto-oncogene, serine/threonine kinase)
- CD274 (CD274 molecule)
- CD44 (CD44 molecule (IN blood group))
- CD68 (CD68 molecule)
- CDKN2A (cyclin dependent kinase inhibitor 2A)
- CDX2 (caudal type homeobox 2)
- CEACAM3 (CEA cell adhesion molecule 3)
- CEACAM5 (CEA cell adhesion molecule 5)
- CEACAM7 (CEA cell adhesion molecule 7)
- CMAS (cytidine monophosphate N-acetylneuraminic acid synthetase)
- COL13A1 (collagen type XIII alpha 1 chain)
- COL4A1 (collagen type IV alpha 1 chain)
- CTNNB1 (catenin beta 1)
- CXCR4 (C-X-C motif chemokine receptor 4)
- DAPK1 (death associated protein kinase 1)
- EPCAM (epithelial cell adhesion molecule)
- FOXP3 (forkhead box P3)
- HTRA3 (HtrA serine peptidase 3)
- IL17A (interleukin 17A)
- ITGB1 (integrin subunit beta 1)
- KRAS (KRas proto-oncogene, GTPase)
- L1CAM (L1 cell adhesion molecule)
- LGR5 (leucine rich repeat containing G protein-coupled receptor 5)
- MACC1 (MET transcriptional regulator MACC1)
- MAPK3 (mitogen-activated protein kinase 3)
- MET (MET proto-oncogene, receptor tyrosine kinase)
- MGMT (O-6-methylguanine-DNA methyltransferase)
- MLH1 (mutL homolog 1)
- MME (membrane metalloendopeptidase)
- MRC1 (mannose receptor C-type 1)
- MSH6 (mutS homolog 6)
- MTHFR (methylenetetrahydrofolate reductase)
- MUC1 (mucin 1, cell surface associated)
- NME1 (NME/NM23 nucleoside diphosphate kinase 1)
- PDC (phosducin)
- PIK3CA (phosphatidylinositol-4,5-bisphosphate 3-kinase catalytic subunit alpha)
- PMS2 (PMS1 homolog 2, mismatch repair system component)
- PODXL (podocalyxin like)
- POLE (DNA polymerase epsilon, catalytic subunit)
- PPP1R2C (PPP1R2 family member C)
- PSG2 (pregnancy specific beta-1-glycoprotein 2)
- PTK2 (protein tyrosine kinase 2)
- RAF1 (Raf-1 proto-oncogene, serine/threonine kinase)
- S100A4 (S100 calcium binding protein A4)
- SERPINE1 (serpin family E member 1)
- SLC16A7 (solute carrier family 16 member 7)
- SLC18A1 (solute carrier family 18 member A1)
- SNAI1 (snail family transcriptional repressor 1)
- SNAI2 (snail family transcriptional repressor 2)
- SQLE (squalene epoxidase)
- SREBF1 (sterol regulatory element binding transcription factor 1)
- STAT3 (signal transducer and activator of transcription 3)
- TGFB1 (transforming growth factor beta 1)
- TNC (tenascin C)
- TP53 (tumor protein p53)
- TWIST1 (twist family bHLH transcription factor 1)
- TWIST2 (twist family bHLH transcription factor 2)
- VEGFD (vascular endothelial growth factor D)
- VIM (vimentin)
- ZEB1 (zinc finger E-box binding homeobox 1)
- ZHX2 (zinc fingers and homeoboxes 2)
